MP_SHINY_SKIN
Mus musculus, MSigDB 2026.2.Mm, Mammalian Phenotype Ontology

skin with a glossy or glistening appearance

Exact source: MP:0001196

Members (24):
- Abca12 (ATP-binding cassette, sub-family A member 12)
- Alox12b (arachidonate 12-lipoxygenase, 12R type)
- Casp14 (caspase 14)
- Chuk (conserved helix-loop-helix ubiquitous kinase)
- Ctsl (cathepsin L)
- Cyp4f39 (cytochrome P450, family 4, subfamily f, polypeptide 39)
- Cyp7a1 (cytochrome P450, family 7, subfamily a, polypeptide 1)
- Dgat2 (diacylglycerol O-acyltransferase 2)
- Elovl1 (ELOVL fatty acid elongase 1)
- Elovl4 (ELOVL fatty acid elongase 4)
- Flg (filaggrin)
- Fst (follistatin)
- Hr (Hr, lysine demethylase and nuclear receptor corepressor)
- Hsd3b7 (hydroxy-delta-5-steroid dehydrogenase, 3 beta- and steroid delta-isomerase 7)
- Irf6 (interferon regulatory factor 6)
- Nipal4 (NIPA-like domain containing 4)
- Pnpla1 (patatin-like phospholipase domain containing 1)
- Ptges3 (prostaglandin E synthase 3)
- Rarg (retinoic acid receptor, gamma)
- Sfn (stratifin)
- Slc27a4 (solute carrier family 27 (fatty acid transporter), member 4)
- St14 (suppression of tumorigenicity 14 (colon carcinoma))
- Trp63 (transformation related protein 63)
- Zfp750 (zinc finger protein 750)
